# sodium:proton antiporter activity

Organism: Candida albicans SC5314
Source: Gene Ontology annotations
Aspect: molecular function
Evidence codes: IBA biological aspect of ancestor

Enables the transfer of a solute or solutes from one side of a membrane to the other according to the reaction: Na+(out) + H+(in) = Na+(in) + H+(out).

Genes annotated directly (1):
- NHX1 (bifunctional K:H/Na:H antiporter): enables, IBA

Identifier: GO:0015385
Synonyms: sodium/hydrogen antiporter activity; sodium:hydrogen antiporter activity; sodium:hydrogen exchange activity; sodium:hydrogen exchanger
Parent terms: is a sodium ion transmembrane transporter activity; is a metal cation:proton antiporter activity
